ER ubiquitin ligase complex (GO:0000835)
Homo sapiens, miEAA, GO Annotations indirect mature

microRNAs (96):
- hsa-miR-6732-3p
- hsa-let-7b-5p
- hsa-miR-526b-3p
- hsa-miR-202-5p
- hsa-miR-7977
- hsa-miR-3646
- hsa-miR-106b-5p
- hsa-miR-383-3p
- hsa-miR-30b-3p
- hsa-miR-1277-5p
- hsa-miR-30a-5p
- hsa-miR-562
- hsa-miR-4522
- hsa-miR-29a-5p
- hsa-miR-508-5p
- hsa-miR-6814-5p
- hsa-miR-889-3p
- hsa-miR-6780a-5p
- hsa-miR-6726-5p
- hsa-miR-20a-5p
- hsa-miR-708-3p
- hsa-miR-887-5p
- hsa-miR-661
- hsa-miR-612
- hsa-miR-520f-5p
- hsa-miR-190a-3p
- hsa-miR-16-5p
- hsa-miR-5591-5p
- hsa-miR-6502-5p
- hsa-miR-3173-3p
- hsa-miR-106a-5p
- hsa-miR-8087
- hsa-miR-30c-1-3p
- hsa-miR-920
- hsa-miR-141-3p
- hsa-miR-3664-5p
- hsa-miR-6788-5p
- hsa-miR-450a-1-3p
- hsa-miR-3135a
- hsa-miR-4509
- hsa-miR-17-5p
- hsa-miR-6891-5p
- hsa-miR-3689c
- hsa-miR-6860
- hsa-miR-5011-5p
- hsa-miR-30d-5p
- hsa-miR-3662
- hsa-miR-499a-5p
- hsa-miR-6720-5p
- hsa-miR-30c-5p
- hsa-miR-345-3p
- hsa-miR-4797-5p
- hsa-miR-939-3p
- hsa-miR-7154-3p
- hsa-miR-6512-3p
- hsa-miR-1301-5p
- hsa-miR-101-5p
- hsa-miR-3122
- hsa-miR-3120-5p
- hsa-miR-6510-3p
- hsa-miR-28-3p
- hsa-miR-6090
- hsa-miR-548ah-5p
- hsa-miR-1273h-5p
- hsa-miR-3152-5p
- hsa-miR-6513-5p
- hsa-miR-3609
- hsa-miR-888-5p
- hsa-miR-5187-3p
- hsa-miR-3913-5p
- hsa-miR-6779-5p
- hsa-miR-4300
- hsa-miR-4793-3p
- hsa-miR-549a-3p
- hsa-miR-6888-3p
- hsa-miR-6827-5p
- hsa-miR-519d-3p
- hsa-miR-4432
- hsa-miR-93-5p
- hsa-miR-1285-3p
- hsa-miR-200a-3p
- hsa-miR-30e-5p
- hsa-miR-5189-5p
- hsa-miR-3689a-3p
- hsa-miR-196a-3p
- hsa-miR-20b-5p
- hsa-miR-4796-3p
- hsa-miR-30b-5p
- hsa-miR-25-3p
- hsa-miR-4744
- hsa-miR-4774-3p
- hsa-miR-766-3p
- hsa-miR-7703
- hsa-miR-30c-2-3p
- hsa-miR-3187-5p
- hsa-miR-3689b-3p
